Organism: Mus musculus
Source: MSigDB 2026.2.Mm, Mammalian Phenotype Ontology

Members (9):
Atp7a, Col1a1, Eda, Efemp1, Gsdma3, Ids, Padi3, Prlr, Vegfa

Set: MP_COARSE_HAIR
hair shafts that are twisted or coiled and are of uneven thickness produce an overall rugged or uneven appearance and roughness to the touch
Exact source: MP:0002832
